Organism: Homo sapiens
Source: Enrichr library Rare Diseases GeneRIF Gene Lists
Set type: genes associated with a disease
Resource: https://www.ncbi.nlm.nih.gov/gene/about-generif

Genes (382):
ABCA3, ABCB1, ABCG2, ABHD16A, ABL1, ACAA1, ACAD11, ADAM19, ADAP1, ADAR, ADIPOQ, AFDN, AFF1, AFF3, AKR1C3, ALK, ALOX12, ALOX12B, ALOX15, ALOX15B, ALOX5, ALOX5AP, ALOXE3, ANKS1B, APOA2,
APOBEC3A, ARID5B, ASXL1, ATG9B, ATM, AURKA, AURKB, AVEN, BAALC, BCL11A, BCL2, BCOR, BCORL1, BCR, BDNF, BHLHE41, BIRC5, BPI, C1D, C1QA, C1QB, C1QBP, C1QC, C1RL, C1S,
C2, C3, C4BPA, C4BPB, C5, C5AR1, C6, C7, C8A, C8B, C8G, C9, CAPN1, CBFA2T3, CBL, CCDC26, CCDC28A, CCL1, CCL11, CCL13, CCL18, CCL2, CCL20, CCL24, CCL26,
CCL5, CCL7, CCL8, CCR1, CCR3, CCR4, CCR6, CCR7, CCR8, CCR9, CD14, CD180, CD19, CD209, CD36, CD46, CD55, CD93, CDK4, CDKN1B, CDX2, CEACAM6, CEBPA, CFB, CLCA1,
CLCA2, CNTNAP1, CORO1C, CREM, CRLF2, CRP, CSF1R, CTNNB1, CUX1, CXCL8, CXCR1, CXCR2, CYBA, CYP1A1, CYP21A2, DAB2, DEF6, DEFA3, DEFA4, DEFA5, DEFA6, DEFB1, DEFB118, DEFB119, DEFB126,
DEFB127, DEK, DHFR, DHH, DHX33, DLG5, DLX3, DNAJC21, DNMT3A, DYRK1A, EAF2, EBF3, EIF4G2, ENDOG, EP300, ERCC2, ERG, ETS2, ETV6, EVI2B, EZH2, FANCD2, FAS, FCER1A, FCER1G,
FCER2, FCGR2A, FCGRT, FGF2, FHIT, FLT3, FOXJ2, FOXO4, FUS, GATA1, GATA2, GATA3, GGCT, GLIS2, GLS, GNAQ, GPR108, GSTM1, GSTP1, GSTT1, HES7, HGF, HLA-DPB1, HLF, HOXA9,
HSPA6, ICAM1, ICAM2, ICAM3, ICAM4, ICAM5, IDH1, IDH2, IDO1, IGFBP2, IGFBP7, IKZF1, IL11RA, IL17C, IL7R, INSL3, IRAK2, IRAK3, IRAK4, ITGB2, JAK2, JAK3, KIR3DL1, KIT, KLK1,
KLK15, KLK2, KLK4, KLK6, KLK7, KLKB1, KLRK1, KMT2A, KRAS, LBP, LEP, LEPR, LMAN1, LPO, LTBR, LY6G6D, MAL, MAL2, MASP1, MASP2, MBL2, MBP, MBTD1, MCL1, MDK,
MDM2, MECOM, MEFV, MEIS1, MIF, MIR106B, MIR122, MIR125B1, MIR125B2, MIR139, MIR183, MIR22, MIR486-1, MIR663A, MIR99A, MLLT10, MLLT3, MNX1, MPO, MTHFR, MTR, MUC6, MUC7, MYD88, NAB2,
NAT2, NCAM1, NCF2, NCF4, NCOA2, NDUFS2, NF1, NFKB1, NIPAL4, NNAT, NOD1, NOD2, NOS1, NOS2, NOS3, NOTCH1, NPM1, NQO1, NRAS, NSD1, NUDT6, NUP214, NUP98, OR10J3, PBX1,
PDCD10, PDCD6, PDGFRA, PFKFB2, PHF6, PML, PON1, PRAME, PTGDR, PTGDR2, PTPN11, RAC1, RAC2, RANBP2, RAVER1, RHEBL1, RNF217, RPS4XP13, RRAS, RUNX1, RUNX1T1, RUNX3, SAMHD1, SCAF4, SCGB1A1,
SCNN1A, SECTM1, SELE, SELP, SELPLG, SENP3, SERPINB2, SERPINB3, SERPINC1, SERPINE1, SERPING1, SERPINI1, SETBP1, SF3B1, SFRP1, SHMT1, SIAH1, SIAH2, SLC29A1, SLC2A11, SOCS1, SOCS2, SOCS3, SOCS4, SOD1,
SOD2, SOD3, SRSF2, STAT1, STAT2, STAT3, STAT4, STAT5A, STAT5B, STAT6, SUZ12, TAP1, TAP2, TBC1D9, TCF3, TERT, TET2, TFPT, TICAM1, TLR1, TLR10, TLR2, TLR3, TLR4, TLR6,
TLR9, TMCO6, TNFRSF18, TNFSF18, TNFSF9, TOLLIP, TPD52, TPD52L1, TPD52L2, TPMT, TRAM1, TSLP, TWF1, TWF2, TYK2, TYMS, U2AF1, UNC13D, USP42, VCAM1, VEGFC, WDHD1, WHR1, WT1, XDH,
XIAP, XPO1, ZMYND11, ZNF384, ZNF496, ZNF76, ZP1

Gene list: Acute myeloid leukemia childhood
